Organism: Caenorhabditis elegans
Source: WormEnrichr library Coexpression Predicted GO Biological Process 2018
Set type: genes predicted for the term from their co-expression with genes already linked to it

Genes (190):
aat-3, ace-2, acn-1, acy-1, acy-3, aex-3, afd-1, ajm-1, alg-1, apa-2, apl-1, asd-2, atf-2, atgp-1, B0198.3, bar-1, bicd-1, blmp-1, bug-1, C14B9.2, camt-1, cbp-1, cdh-3, cfi-1, che-3,
clec-78, col-76, col-99, copa-1, crb-1, cst-2, daf-8, ddr-1, deb-1, dep-1, dgk-1, dgn-1, dlg-1, dre-1, dys-1, eat-17, eat-6, eef-1A.2, egl-10, egl-15, egl-19, egl-30, egl-44, egl-46, egl-8,
emb-9, epg-5, epi-1, eps-8, etr-1, exc-5, exc-7, F26A10.2, F43B10.1, F47G4.4, F54D1.6, fmi-1, frm-2, frm-3, fut-8, gbf-1, gck-4, gid-2, gldi-7, gon-1, gpb-1, grdn-1, grh-1, hbl-1, hda-4,
hecd-1, hgap-2, hif-1, hlb-1, hpo-11, ikb-1, jac-1, jmjd-3.1, jph-1, kcc-2, kin-2, kin-29, klc-2, kpc-1, lad-2, lam-2, ldb-1, let-2, let-805, lin-14, lin-17, lin-2, lin-59, lrch-1, lrk-1,
lrp-1, lrp-2, madd-2, magi-1, mca-3, mig-10, mig-6, mlk-1, mnr-1, mrp-1, myo-3, myrf-2, nab-1, nep-2, nhl-1, nhr-3, nid-1, nkb-1, nlg-1, pac-1, par-1, pat-12, pat-2, pat-4, pezo-1,
plc-1, plx-1, plx-2, pry-1, ptp-3, R09E10.5, rbc-1, rig-6, rin-1, rpm-1, rrc-1, sec-16A.2, sel-2, set-16, shn-1, slo-1, sma-1, sma-9, snf-1, soc-2, spc-1, sqt-3, sup-37, syd-1, syd-2,
syg-1, syg-2, T04B8.5, tax-6, tbc-14, ten-1, tln-1, toca-1, tpa-1, tsp-14, ttx-1, tub-2, uig-1, unc-112, unc-116, unc-13, unc-14, unc-16, unc-2, unc-33, unc-36, unc-44, unc-51, unc-52, unc-53,
unc-68, unc-70, unc-73, unc-82, unc-83, uso-1, vab-1, vab-10, vab-19, vps-50, zag-1, ZC190.4, zfh-2, zfp-1, zoo-1

Gene set: semaphorin-plexin signaling pathway (GO:0071526)
